# parapophysis

Organism: Danio rerio
Source: ZFIN single-gene phenotypes, by affected structure or process
Aspect: zebrafish anatomy

Parapophyses are lateral or ventrolateral projections of vertebrae to which ribs are attached in Danio rerio. Parapophyses can arise through replacement ossification of a basiventral or form directly in bone. They are separated from the centrum in basal teleosts, e.g., Leptolepis coryphaenoides, Megalops and Elops.

Genes whose perturbation gives this phenotype (1):
- chd7 (chromodomain helicase DNA binding protein 7): (decreased size) chd7<iaf17/iaf17> ZDB-PUB-240314-5; (decreased thickness) chd7<iaf17/iaf17> ZDB-PUB-240314-5

Further genes annotated to more specific terms (2):
hoxb5a, hoxb6a

Identifier: ZFA:0001362
Synonyms: lateral process of basiventral; parapophyses; transverse process
Parent terms: is a endochondral bone; part of non-Weberian precaudal vertebra
Child terms with annotated genes: parapophysis 2 (2)
